Organism: Homo sapiens
Source: Enrichr library Achilles fitness
Set type: genes whose shRNA knockdown changes the fitness of a cancer cell line more than in other lines
Resource: http://www.broadinstitute.org/achilles

Fitness increased (51):
ADCY2 ALS2CL ARCN1 CBFA2T3 CNNM4 CTU1 DCP1B DSG1 EBAG9 EGFL6 EIF2S2 EIF3E EPB41 FGD4 FGF17 MED28 MFHAS1 MKRN1 MPG NRG1 PHB2 PLXNB2 PNPLA6 POLA1 POLR2A
PRPF8 PSMA3 PTPN6 RAB9A RGL4 RHOG RYR1 SIN3A SLX1A-SULT1A3 SLX1B-SULT1A4 SMC1A SNRPD1 SOX10 SPTLC1 SSRP1 SSX3 SULT1A3 SULT1A4 TAF2 U2AF1L4 USP1 WBP11 XRN2 ZNF513 ZNF624
ZNF729

Fitness decreased (29):
BLOC1S5-TXNDC5 ITGB3BP SCAP TSC1 SYCP2L PTPRM ADGRG6 TXNDC5 NKX2-5 PAX9 STK32A RAPH1 ST3GAL1 SOX30 ZNF521 SERPINA6 ADGRE1 CRELD1 MTRR EPCAM QTRT2 RNF168 QARS ACAT1 MEST
AHCYL1 RAB35 COPS2 MAP3K7

Set: KP4-pancreas
